PIK3IP1-AS1
Homo sapiens, Enrichr library lncHUB lncRNA Co-Expression

Set type: genes whose expression correlates most with the named gene across public RNA-seq samples
Resource: https://amp.pharm.mssm.edu/lnchub/

Genes (100):
- CHKB-CPT1B (CHKB-CPT1B readthrough (NMD candidate))
- NUTM2G (NUT family member 2G)
- EBLN2 (endogenous Bornavirus like nucleoprotein 2)
- DEF6 (DEF6 guanine nucleotide exchange factor)
- TRAF3IP3 (TRAF3 interacting protein 3)
- PIK3IP1 (phosphoinositide-3-kinase interacting protein 1)
- AGAP4 (ArfGAP with GTPase domain, ankyrin repeat and PH domain 4)
- TEX52 (testis expressed 52)
- SPDYE6 (speedy/RINGO cell cycle regulator family member E6)
- TUBGCP6 (tubulin gamma complex component 6)
- CLK3 (CDC like kinase 3)
- LRRC37A (leucine rich repeat containing 37A)
- NPIPB9 (nuclear pore complex interacting protein family member B9)
- TEPSIN (TEPSIN adaptor related protein complex 4 accessory protein)
- DNAH1 (dynein axonemal heavy chain 1)
- RGL4 (ral guanine nucleotide dissociation stimulator like 4)
- CHKB (choline kinase beta)
- S1PR4 (sphingosine-1-phosphate receptor 4)
- SPDYE2B (speedy/RINGO cell cycle regulator family member E2B)
- NCKAP1L (NCK associated protein 1 like)
- INPP5D (inositol polyphosphate-5-phosphatase D)
- PTPN6 (protein tyrosine phosphatase non-receptor type 6)
- SPDYE2 (speedy/RINGO cell cycle regulator family member E2)
- TRIM73 (tripartite motif containing 73)
- AGAP5 (ArfGAP with GTPase domain, ankyrin repeat and PH domain 5)
- FMNL1 (formin like 1)
- NPIPB6 (nuclear pore complex interacting protein family member B6)
- ARL17A (ARF like GTPase 17A)
- SYK (spleen associated tyrosine kinase)
- TESPA1 (thymocyte expressed, positive selection associated 1)
- SFI1 (SFI1 centrin binding protein)
- SPDYE8 (speedy/RINGO cell cycle regulator family member E8)
- MTRF1 (mitochondrial translation release factor 1)
- ARRDC5 (arrestin domain containing 5)
- ZNF276 (zinc finger protein 276)
- SPDYE9 (speedy/RINGO cell cycle regulator family member E9)
- PTPN7 (protein tyrosine phosphatase non-receptor type 7)
- GMIP (GEM interacting protein)
- ZNF169 (zinc finger protein 169)
- CATSPER2 (cation channel sperm associated 2)
- DEPDC5 (DEP domain containing 5, GATOR1 subcomplex subunit)
- RNASEH2B (ribonuclease H2 subunit B)
- NPIPB3 (nuclear pore complex interacting protein family member B3)
- SPDYE21 (speedy/RINGO cell cycle regulator family member E21)
- PARP15 (poly(ADP-ribose) polymerase family member 15)
- INTS6L (integrator complex subunit 6 like)
- TAFAZZIN (tafazzin, phospholipid-lysophospholipid transacylase)
- AKNA (AT-hook transcription factor)
- NPIPB2 (nuclear pore complex interacting protein family member B2)
- PARVG (parvin gamma)
- NPIPB12 (nuclear pore complex interacting protein family member B12)
- NPIPB13 (nuclear pore complex interacting protein family, member B13)
- ARHGAP9 (Rho GTPase activating protein 9)
- AGAP6 (ArfGAP with GTPase domain, ankyrin repeat and PH domain 6)
- CENATAC (centrosomal AT-AC splicing factor)
- ATG16L2 (autophagy related 16 like 2)
- GRK2 (G protein-coupled receptor kinase 2)
- NPIPB8 (nuclear pore complex interacting protein family member B8)
- RASGRP2 (RAS guanyl releasing protein 2)
- MACROH2A1 (macroH2A.1 histone)
- RASAL3 (RAS protein activator like 3)
- PPP1R3E (protein phosphatase 1 regulatory subunit 3E)
- ABCA7 (ATP binding cassette subfamily A member 7)
- CPT1B (carnitine palmitoyltransferase 1B)
- TXK (TXK tyrosine kinase)
- DOCK2 (dedicator of cytokinesis 2)
- QTGAL (queuosine-tRNA galactosyltransferase)
- ACAP1 (ArfGAP with coiled-coil, ankyrin repeat and PH domains 1)
- C11orf21 (chromosome 11 open reading frame 21)
- CEP152 (centrosomal protein 152)
- UBA7 (ubiquitin like modifier activating enzyme 7)
- TMC8 (transmembrane channel like 8)
- GAB3 (GRB2 associated binding protein 3)
- TBC1D10C (TBC1 domain family member 10C)
- DNHD1 (dynein heavy chain domain 1)
- GAPT (GRB2 binding adaptor protein, transmembrane)
- ADAT2 (adenosine deaminase tRNA specific 2)
- BIN2 (bridging integrator 2)
- FAM229A (family with sequence similarity 229 member A)
- OGT (O-linked N-acetylglucosamine (GlcNAc) transferase)
- IKZF1 (IKAROS family zinc finger 1)
- NPIPB11 (nuclear pore complex interacting protein family member B11)
- CCDC200 (coiled-coil domain containing 200)
- FAM186B (family with sequence similarity 186 member B)
- CNTRL (centriolin)
- ARL17B (ARF like GTPase 17B)
- TSSK4 (testis specific serine kinase 4)
- LRP5L (LDL receptor related protein 5 like (pseudogene))
- ARHGEF1 (Rho guanine nucleotide exchange factor 1)
- SEC31B (SEC31 homolog B, COPII component)
- PATL2 (PAT1 homolog 2)
- CXorf65 (chromosome X open reading frame 65)
- LRRC37A2 (leucine rich repeat containing 37 member A2)
- DOCK8 (dedicator of cytokinesis 8)
- ACSF3 (acyl-CoA synthetase family member 3)
- NPIPB5 (nuclear pore complex interacting protein family member B5)
- NLRC3 (NLR family CARD domain containing 3)
- TSSK3 (testis specific serine kinase 3)
- ARHGAP4 (Rho GTPase activating protein 4)
- NPIPB4 (nuclear pore complex interacting protein family member B4)
